abnormality of lower limb bone
Homo sapiens, Harmonizome dataset GWASdb SNP-Phenotype Associations

Link: http://jjwanglab.org/gwasdb/gwasdb2/gwasdb2/go_trait/HP:0040069
Set type: phenotype
Association: gene-phenotype associations by manual GWAS curation
Measurement: genetic association by data aggregation from genome-wide association and other genetic association studies

Genes (71):
NRCAM, RTP3, LRRC2, CYP2C8, LINGO2, UMOD, TRAPPC9, HK2, SPMIP2, PDE4D, DOK6, ACSF3, CNST, GYPC, PLPPR1, CALHM4, FA2H, DLGAP1, RXFP2, ROBO2, PPARD, MSRA, CHL1, SGCG, C12orf42,
ADCY8, CDH13, LINC00540, RSPO2, TESK2, ADAMTS16, CALCA, PACRG, PTPRT, FLJ32955, BMPER, ABI3BP, RWDD1, RSPH4A, PNPLA6, RBFOX2, FOXP1, TLN2, DNER, RHOG, TSPAN15, MEGF11, CMTM8, HTR7, GSTM1,
SGCD, CREB5, RBFOX1, RRBP1, DENND1A, LRBA, KPNA5, TCF7L1, CDCP1, HNF1B, PDZRN4, ROR1, GOLM1, SMG6, PRKCB, BNC2, KCNAB2, PLCE1, KAT2B, RAI14, LTF
